Sleep Initiation and Maintenance Disorders
Homo sapiens, Comparative Toxicogenomics Database

Identifier: MESH:D007319

Marker or mechanism genes (4):
- GABRB3 (gamma-aminobutyric acid type A receptor subunit beta3): PMID 12189488
- MEIS1 (Meis homeobox 1): PMID 28604731
- LMX1B (LIM homeobox transcription factor 1 beta): PMID 20199424
- ADORA2A (adenosine A2a receptor): PMID 20532872
